Klf4
Mus musculus, miEAA, miRTarBase mature

microRNAs (6):
mmu-miR-7a-5p mmu-miR-10b-5p mmu-miR-10a-5p mmu-miR-1a-3p mmu-miR-145a-5p mmu-miR-7b-5p
